microRNA set: AC005944.2
Species: Homo sapiens
Database: miEAA, NPInter mature

microRNAs (1):
hsa-miR-331-3p
